GO term: tRNA threonylcarbamoyladenosine dehydratase activity
Species: Saccharomyces cerevisiae S288C
Database: Gene Ontology annotations
Description: Catalysis of the ATP-dependent dehydration of t6A to form cyclic t6A.
Identifier: GO:0061503
Parent terms: is a hydro-lyase activity; is a catalytic activity, acting on a tRNA
Aspect: molecular function
Evidence codes: IBA biological aspect of ancestor; IMP mutant phenotype

Genes annotated directly (2):
- TCD1 (tRNA threonylcarbamoyladenosine dehydratase): enables, IMP PMID:23242255; IBA
- TCD2 (tRNA threonylcarbamoyladenosine dehydratase): enables, IMP PMID:23242255; IBA
